# collagen-activated signaling pathway

Organism: Bos taurus
Source: Gene Ontology annotations
Aspect: biological process
Evidence codes: IEA electronic annotation

The series of molecular signals initiated by collagen binding to a cell surface receptor, and ending with the regulation of a downstream cellular process, e.g. transcription.

Genes annotated directly: involved in, IEA (4):
OSCAR, ITGA11, GP6, JAK2

Further genes annotated to more specific terms (3):
- DDR1 (discoidin domain receptor tyrosine kinase 1)
- DDR2 (discoidin domain receptor tyrosine kinase 2)
- UBASH3B (ubiquitin associated and SH3 domain containing B)

Identifier: GO:0038065
Synonyms: collagen-activated signalling pathway
Parent terms: is a cell surface receptor signaling pathway
Child terms with annotated genes: collagen-activated tyrosine kinase receptor signaling pathway (3)
